Organism: Danio rerio
Source: Alliance of Genome Resources curated wild-type expression
Aspect: zebrafish anatomy

Genes expressed here (1):
- tgm1 (transglutaminase 1, K polypeptide): (Adult, RNA in situ) PMID:24415949

Structure: spinous layer of breeding tubercle
Intermediate layer of the breeding tubercles characterized by cells with  loose spinous organization connected to each other via desmosomes, but with wide extracellular spaces in between.
Identifier: ZFA:0005795
Synonyms: spinous keratinocyte layer
Parent terms: is a portion of tissue; part of breeding tubercle
